ANTI-SACCADE RESPONSE
Homo sapiens, Enrichr library GWAS Catalog 2025

Set type: genes mapped to variants associated with a trait
Resource: https://www.ebi.ac.uk/gwas

Genes (28):
- PLAGL1 (PLAG1 like zinc finger 1)
- RBMS3 (RNA binding motif single stranded interacting protein 3)
- UNC13C (unc-13 homolog C)
- SOX6 (SRY-box transcription factor 6)
- STAMBP (STAM binding protein)
- GARIN5B (golgi associated RAB2 interactor family member 5B)
- GBA3 (glucosylceramidase beta 3 (gene/pseudogene))
- GALNT9 (polypeptide N-acetylgalactosaminyltransferase 9)
- SAP130 (Sin3A associated protein 130)
- PLEC (plectin)
- IFNG (interferon gamma)
- GRM8 (glutamate metabotropic receptor 8)
- SFRP1 (secreted frizzled related protein 1)
- DIP2A (DIP2 acetate--CoA ligase A)
- KCNA6 (potassium voltage-gated channel subfamily A member 6)
- ZZEF1 (zinc finger ZZ-type and EF-hand domain containing 1)
- USP12 (ubiquitin specific peptidase 12)
- B3GNT7 (UDP-GlcNAc:betaGal beta-1,3-N-acetylglucosaminyltransferase 7)
- RPRM (reprimo, TP53 dependent G2 arrest mediator homolog)
- COL22A1 (collagen type XXII alpha 1 chain)
- SYK (spleen associated tyrosine kinase)
- ATP6V1E2 (ATPase H+ transporting V1 subunit E2)
- PPP2R5C (protein phosphatase 2 regulatory subunit B'gamma)
- HNRNPL (heterogeneous nuclear ribonucleoprotein L)
- CSMD1 (CUB and Sushi multiple domains 1)
- TPST2 (tyrosylprotein sulfotransferase 2)
- MB21D2 (Mab-21 domain containing 2)
- KIF5B (kinesin family member 5B)
